NONHSAG009749
Homo sapiens, miEAA, NPInter precursor

microRNAs (2):
hsa-mir-194-2, hsa-mir-6807
